Compounds and their targets, Probes & Drugs
Organism: Homo sapiens

PD190954: SCN9A (biochemical pActivity 7.18)
PD191220: SCN9A (biochemical pActivity 7.18)
PD189344: SCN9A (biochemical pActivity 7.19)
PD189956: SCN9A (biochemical pActivity 7.19)
PD190166: SCN9A (biochemical pActivity 7.19)
PD191435: SCN9A (biochemical pActivity 7.19)
PD189228: SCN9A (biochemical pActivity 7.1; cellular pActivity 7.1)
PD190393: SCN9A (biochemical pActivity 7.1; cellular pActivity 7.1)
PD192116: SCN9A (biochemical pActivity 7.1; cellular pActivity 7.1)
PD192127: SCN9A (biochemical pActivity 7.1; cellular pActivity 7.1)
PD192142: SCN9A (biochemical pActivity 7.1; cellular pActivity 7.1)
PD192187: SCN9A (biochemical pActivity 7.1; cellular pActivity 7.1)
PD192188: SCN9A (biochemical pActivity 7.1; cellular pActivity 7.1)
PD189358: SCN9A (biochemical pActivity 7.1; cellular pActivity 7.1); CYP3A4 (biochemical pActivity 6.01); SCN10A (biochemical pActivity 6.57; cellular pActivity 6.57)
PD191434: SCN9A (biochemical pActivity 7.2)
PD191739: SCN9A (biochemical pActivity 7.21; cellular pActivity 7.21)
PD190576: SCN9A (biochemical pActivity 7.22)
PD190953: SCN9A (biochemical pActivity 7.22)
PD191085: SCN9A (biochemical pActivity 7.22)
PD190406: SCN9A (biochemical pActivity 7.22); SCN5A (biochemical pActivity 6.72); KCNH2 (biochemical pActivity 6.5)
PD190339: SCN9A (biochemical pActivity 7.22); SCN5A (biochemical pActivity 7.52); KCNH2 (biochemical pActivity 5.6)
PD190091: SCN9A (biochemical pActivity 7.22; cellular pActivity 7.22)
PD190100: SCN9A (biochemical pActivity 7.22; cellular pActivity 7.22)
PD190112: SCN9A (biochemical pActivity 7.22; cellular pActivity 7.22)
PD190486: SCN9A (biochemical pActivity 7.22; cellular pActivity 7.22)
PD191817: SCN9A (biochemical pActivity 7.22; cellular pActivity 7.22)
PD192120: SCN9A (biochemical pActivity 7.22; cellular pActivity 7.22)
PD192260: SCN9A (biochemical pActivity 7.22; cellular pActivity 7.22)
PD191219: SCN9A (biochemical pActivity 7.24)
PD191433: SCN9A (biochemical pActivity 7.24)
PD189336: SCN9A (biochemical pActivity 7.24; cellular pActivity 7.24)
PD190589: SCN9A (biochemical pActivity 7.24; cellular pActivity 7.24)
PD190588: SCN9A (biochemical pActivity 7.25)
PD190963: SCN9A (biochemical pActivity 7.25)
PD191091: SCN9A (biochemical pActivity 7.25)
PD192072: SCN9A (biochemical pActivity 7.26)
PD189906: SCN9A (biochemical pActivity 7.28)
PD190587: SCN9A (biochemical pActivity 7.28)
PD190694: SCN9A (biochemical pActivity 7.28)
PD190820: SCN9A (biochemical pActivity 7.28)
